Organism: Canis lupus familiaris
Source: Gene Ontology annotations
Aspect: molecular function
Evidence codes: IBA biological aspect of ancestor; IEA electronic annotation

Genes annotated directly (4):
- PPP2R5A (protein phosphatase 2 regulatory subunit B'alpha): contributes to, IEA
- RHOH (ras homolog family member H): enables, IEA
- LRP6 (LDL receptor related protein 6): enables, IEA
- GCKR (glucokinase regulator): enables, IBA; IEA

Further genes annotated to more specific terms (51):
PTPRC, PRKAR2A, CDKN1A, PRKAR1B, INKA2, HSPA5, CDKN2C, SMCR8, CAMK2N1, MBIP, HEXIM2, PRKRIP1, PREX1, SPRY1, SOCS3, CIT, SPRY4, SH3BP5, CAV1, QARS1, SH3BP5L, PRKAG2, PRKAR1A, ANKLE2, NOLC1,
CASP3, CAMK2N2, RPTOR, PPEF2, ATAD3A, MACROH2A1, CDKN2B, DUS2, CDKN2D, SPRED2, PTPRB, CDKN1C, SPRY2, INKA1, NCK1, RAB13, PKIA, RASIP1, PRKAR2B, SPRED1, TRIB3, CDKN1B, CEP43, IBTK, INCA1,
SPRY3

GO term: kinase inhibitor activity
Binds to and stops, prevents or reduces the activity of a kinase.
Identifier: GO:0019210
Parent terms: is a enzyme inhibitor activity; is a kinase regulator activity
Child terms with annotated genes: protein kinase inhibitor activity (52)
